Organism: Rattus norvegicus
Source: Alliance of Genome Resources disease annotations
Evidence codes: IEA electronic annotation; IEP expression pattern; IMP mutant phenotype

Associated genes (27):
- Timp4 (TIMP metallopeptidase inhibitor 4): marker, IEP PMID:17398390
- Mir210 (microRNA 210): marker via orthology, IEA based on MIR210 (Hsa)
- Mir486 (microRNA 486): marker via orthology, IEA based on MIR486-1 (Hsa)
- Nos3 (nitric oxide synthase 3): marker, IEP PMID:17344190
- Col1a1 (collagen type I alpha 1 chain): marker, IEP PMID:16428894
- Glmn (glomulin, FKBP associated protein): implicated via orthology, IEA based on GLMN (Hsa)
- Mmp9 (matrix metallopeptidase 9): marker via orthology, IEA based on MMP9 (Hsa) | marker, IEP PMID:17398390
- Angpt2 (angiopoietin 2): marker, IEP PMID:18692629
- Mir34a (microRNA 34a): marker via orthology, IEA based on MIR34A (Hsa)
- Vegfa (vascular endothelial growth factor A): marker, IEP PMID:24626343 | marker via orthology, IEA based on VEGFA (Hsa)
- Des (desmin): marker, IEP PMID:10591032
- Arrb2 (arrestin, beta 2): marker, IEP PMID:22015551
- Mir10a (microRNA 10a): marker via orthology, IEA based on MIR10A (Hsa)
- Map2 (microtubule-associated protein 2): marker, IEP PMID:20873448
- Tek (TEK receptor tyrosine kinase): implicated via orthology, IEA based on TEK (Hsa)
- Rasa1 (RAS p21 protein activator 1): implicated via orthology, IEA based on RASA1 (Hsa)
- Mir193a (microRNA 193a): marker via orthology, IEA based on MIR193A (Hsa)
- Rbp4 (retinol binding protein 4): marker via orthology, IEA based on RBP4 (Hsa)
- Ace (angiotensin I converting enzyme): implicated, IMP PMID:8386093 | marker, IEP PMID:22768235
- Eng (endoglin): implicated via orthology, IEA based on ENG (Hsa)
- Mir214 (microRNA 214): marker via orthology, IEA based on MIR214 (Hsa)
- Fgf2 (fibroblast growth factor 2): marker via orthology, IEA based on FGF2 (Hsa)
- Pik3ca (phosphatidylinositol-4,5-bisphosphate 3-kinase, catalytic subunit alpha): implicated via orthology, IEA based on PIK3CA (Hsa)
- Acvrl1 (activin A receptor like type 1): implicated via orthology, IEA based on acvrl1 (Dre)
- Arrb1 (arrestin, beta 1): marker, IEP PMID:22015551
- Mmp2 (matrix metallopeptidase 2): marker, IEP PMID:17398390
- Ackr1 (atypical chemokine receptor 1 (Duffy blood group)): marker, IEP PMID:24429330

Further genes annotated to more specific terms (8):
- Flt1 (Fms related receptor tyrosine kinase 1)
- Il6 (interleukin 6)
- Kdr (kinase insert domain receptor)
- Kras (KRAS proto-oncogene, GTPase)
- Lemd3 (LEM domain containing 3)
- Notch4 (notch receptor 4)
- Sars1 (seryl-tRNA synthetase 1)
- Smad9 (SMAD family member 9)

Disease: arteriovenous malformation
A hemangioma that is characterized by a configuration of blood vessels that shunts arterial blood directly into veins by bypassing the capillary system.
Identifier: DOID:11294
Synonyms: arteriovenous hemangioma; arteriovenous malformations; cirsoid aneurysm; racemose aneurysm; racemose angioma; racemose hemangioma
Parent terms: is a hemangioma; is a Vascular Malformations
Child terms with annotated genes: multiple cutaneous and mucosal venous malformations (1); arteriovenous malformations of the brain (11)
